GAD Gene-Disease Associations
Organism: Homo sapiens
Source: Harmonizome
Gene-disease associations curated from genetic association studies

fatty liver; hepatitis c, chronic; liver cirrhosis: ABCB11, MTTP
  disease cluster belonging to disease group metabolic (Genetic Association Database)
iv drug use: CNR1
  disease cluster belonging to disease group other (Genetic Association Database)
nasopharyngeal neoplasms; occupational diseases: CYP2E1
  disease cluster belonging to disease group cancer (Genetic Association Database)
brain infarction; intracranial arteriosclerosis: HLA-DRB1
  disease cluster belonging to disease group neurological (Genetic Association Database)
benign prostatic hyperplasia and benign prostatic enlargement: VDR
  disease cluster belonging to disease group other (Genetic Association Database)
diabetes mellitus type ii; diabetes mellitus, type 2; obesity; overweight: TAS1R2
  disease cluster belonging to disease group metabolic (Genetic Association Database)
carcinoma, squamous cell; cervical dysplasia; cervical intraepithelial neoplasia; cervical neoplasm; papillomavirus infections; squamous cell carcinoma; tumor virus infections; uterine cervical dysplasia; uterine cervical neoplasms: TP53
  disease cluster belonging to disease group cancer (Genetic Association Database)
uterine fibroids: CYP17A1
  disease cluster belonging to disease group unknown (Genetic Association Database)
spondyloepiphyseal dysplasia tall stature and precocious osteoarthritis: COL1A1
  disease cluster belonging to disease group other (Genetic Association Database)
atrophy; duodenal ulcer; helicobacter infections; peptic ulcer; stomach ulcer; stomach; ulcer: PTGS1
  disease cluster belonging to disease group unknown (Genetic Association Database)
diabetes complications; hypercholesterolemia; hypertension; myocardial infarction; obesity: F2, F5
  disease cluster belonging to disease group metabolic (Genetic Association Database)
papillomavirus infections: IL10, MBL2
myocardial infarction and stroke: ALOX5AP
  disease cluster belonging to disease group cardiovascular (Genetic Association Database)
coronary disease; coronary heart disease; influenza; influenza, human; postoperative complications; respiratory tract infections: IL6
  disease cluster belonging to disease group cardiovascular (Genetic Association Database)
type 2 diabetes ; coronary heart disease: RETN
  disease cluster belonging to disease group cardiovascular (Genetic Association Database)
multiple sclerosis; optic neuritis: HLA-A, HLA-B, HLA-DQA1, HLA-DQB1, HLA-DRB1
  disease cluster belonging to disease group immune (Genetic Association Database)
adenocarcinoma, bronchiolo-alveolar; hyperplasia; lung neoplasms; neoplasm of lung ; precancerous conditions: CYP19A1
  disease cluster belonging to disease group cancer (Genetic Association Database)
vertebral artery dissection: APOE, F2, F5, ICAM1, MTHFR, NOS3
cervical artery dissection, spontaneous: CBS, MTHFD1, MTHFR
  disease cluster belonging to disease group cardiovascular (Genetic Association Database)
esophageal cancer; gastric cardiac cancer: CCND1, MMP3, TYMS
  disease cluster belonging to disease group cancer (Genetic Association Database)
high altitude performance: ACAA1
  disease cluster belonging to disease group other (Genetic Association Database)
phobic anxiety: COMT
  disease cluster belonging to disease group unknown (Genetic Association Database)
hereditary and sporadic prostate cancer risk.: AR
  disease cluster belonging to disease group cancer (Genetic Association Database)
coronary artery disease; stroke: WRN
  disease cluster belonging to disease group cardiovascular (Genetic Association Database)
autoimmune diseases; inflammation; neoplasms: TRB
  disease cluster belonging to disease group cancer (Genetic Association Database)
obesity (early onset extreme): FTO
  disease cluster belonging to disease group metabolic (Genetic Association Database)
arteriosclerosis; cardiovascular diseases; obesity: ACE
  disease cluster belonging to disease group cardiovascular (Genetic Association Database)
hiv infection; hepatitis c infection: CXCL12
  disease cluster belonging to disease group infection (Genetic Association Database)
duodenal ulcer; helicobacter infections; inflammation; peptic ulcer: MIF
  disease cluster belonging to disease group infection (Genetic Association Database)
cutaneous squamous cell carcinoma: EGFR, ERBB2, FGFR2, FGFR3, IGF1R, MET
  disease cluster belonging to disease group cancer (Genetic Association Database)
